GO term: monooxygenase activity
Species: Saccharomyces cerevisiae S288C
Database: Gene Ontology annotations
Description: Catalysis of the incorporation of one atom of molecular oxygen (O2) into the substrate and the reduction of the other atom of O2 to water.
Identifier: GO:0004497
Parent terms: is a oxidoreductase activity
Child terms with annotated genes: 3-demethoxyubiquinol 3-hydroxylase activity (1); oxidoreductase activity, acting on single donors with incorporation of molecular oxygen, incorporation of one atom of oxygen (internal monooxygenases or internal mixed function oxidases) (1); oxidoreductase activity, acting on paired donors, with incorporation or reduction of molecular oxygen, NAD(P)H as one donor, and incorporation of one atom of oxygen (4); oxidoreductase activity, acting on paired donors, with incorporation or reduction of molecular oxygen, reduced flavin or flavoprotein as one donor, and incorporation of one atom of oxygen (4); oxidoreductase activity, acting on paired donors, with incorporation or reduction of molecular oxygen, reduced iron-sulfur protein as one donor, and incorporation of one atom of oxygen (1); oxidoreductase activity, acting on paired donors, with incorporation or reduction of molecular oxygen, another compound as one donor, and incorporation of one atom of oxygen (3); deoxyhypusine monooxygenase activity (1)
Aspect: molecular function
Evidence codes: IBA biological aspect of ancestor; IEA electronic annotation; ISS sequence or structural similarity

Genes annotated directly (5):
- DIT2 (putative cytochrome P450): enables, IEA
- FMO1 (N,N-dimethylaniline monooxygenase): enables, IBA
- ERG11 (sterol 14-demethylase): enables, IEA
- CAT5 (putative monooxygenase CAT5): enables, IEA; ISS PMID:11435415
- ERG5 (C-22 sterol desaturase): enables, IEA

Further genes annotated to more specific terms (9):
- ERG1 (squalene monooxygenase)
- SUR2 (sphingosine hydroxylase)
- BNA4 (kynurenine 3-monooxygenase)
- COQ6 (putative N,N-dimethylaniline monooxygenase COQ6)
- HMX1 (Hmx1p)
- YJR149W (putative nitronate monooxygenase)
- LIA1 (deoxyhypusine monooxygenase)
- ERG25 (methylsterol monooxygenase)
- SCS7 (fatty acid alpha-hydroxylase)
